Disease: advanced sleep phase syndrome
Species: Homo sapiens
Database: Rat Genome Database disease ontology annotations
Description: A sleep disorder that involves an altered circadian rhythm resulting in falling asleep in early evening and awaking very early in the morning.
Identifier: DOID:0050628
Synonyms: circadian rhythm sleep disorders; disturbed nyctohemeral rhythm; disturbed nyctohemeral rhythms; familial advanced sleep-phase syndrome; non 24 hour sleep wake disorder; nonorganic sleep wake cycle disorders
Parent terms: is a autosomal dominant disease; is a sleep disorder; is a Dyssomnias; is a Chronobiology Disorders; is a Occupational Diseases
Child terms with annotated genes: advanced sleep phase syndrome 4 (1); advanced sleep phase syndrome 1 (3); advanced sleep phase syndrome 2 (1); advanced sleep phase syndrome 3 (1); delayed sleep phase syndrome (1)
Evidence codes: EXP inferred from experiment; IAGP association of genotype and phenotype

Genes annotated directly (7):
- BHLHE40 (basic helix-loop-helix family member e40): EXP from CTD PMID:25395965
- PER3 (period circadian regulator 3): IAGP PMID:11306557; IAGP from ClinVar PMID:25741868
- NFIL3 (nuclear factor, interleukin 3 regulated): EXP from CTD PMID:25395965
- CRY1 (cryptochrome circadian regulator 1): EXP from CTD
- AANAT (aralkylamine N-acetyltransferase): EXP from CTD PMID:12736803; IAGP PMID:12736803
- RORC (RAR related orphan receptor C): EXP from CTD PMID:25395965
- PER2 (period circadian regulator 2): IAGP PMID:11232563

Further genes annotated to more specific terms (2):
- CSNK1D (casein kinase 1 delta)
- TIMELESS (timeless circadian regulator)
